Cytokine Signaling in Immune system
Homo sapiens, Harmonizome dataset Reactome Pathways 2024

Link: https://reactome.org/PathwayBrowser/#/R-HSA-1280215
Set type: pathway
Association: protein-pathway associations from curated pathways
Measurement: association by literature curation

Genes (760):
EIF4G3, EIF4G2, TUBB4B, TRIM2, EDARADD, FANCL, TNFRSF13B, SH2B3, CCL2, RAF1, PSMA7, TUBA8, IRF8, IL20RA, POMC, NCAM1, FANCB, SLA2, PTPN7, IL9R, IL12A, SMARCA4, PTPN18, RBX1, UBE2D3,
GBP6, UBE2D1, TUBB8, RPS6KA5, SIGIRR, ADRM1, TSLP, GBP2, EDA2R, HLA-DRB1, CCL11, ILF3, UBA52, PRTN3, MAPK11, LAMA5, SUMO1, CDKN1A, IL36R, PSMC5, PTPN13, TYK2, AKT3, RPS6KA1, IFNA1,
ILF2, IRAK3, GNL3, IL17RE, PELI1, PTPN23, PIK3CB, IL19, IL22RA2, PTGS2, PSMD6, TUBB2B, PTPN5, HLA-C, HSPA1A, CASP1, PIK3R3, IL12RB1, LGALS9, PPP2R1A, IL34, GBP4, PSMA3, AKT1, MAP2K3,
HNRNPF, IL6ST, CCL3L1, IL18, TCP1, PPM1B, IFNL2, LYN, IFNAR1, MAP2K7, STX4, KPNA3, PSMD3, GATA3, IFNGR1, TUBB2A, MSN, FYN, RNASEL, PTPN2, PPP2R5D, IFI35, STX3, VEGFA, CREB1,
CSF1, SOX2, IL16, IL1RAP, IRF6, IL13RA2, IL17C, CASP3, EDAR, HLA-A, SNAP25, HSPA1B, MMP1, IRF9, TRIM29, SH2B1, TUBA1C, JAK2, IL37, ANXA1, MAPK1, CDK1, CCL19, NUP214, RPS6KA2,
PSMD2, JUN, CCL4, THOC5, IFNA10, HAVCR2, EBI3, GRB10, IL1B, CSF2RA, KRAS, PSMD11, SMAD7, SLA, PTPRZ1, INPPL1, USP18, IL21, SAMHD1, FANCG, PRKACA, COL1A2, CA1, IL23R, EIF4A2,
RPLP0, DNAJC3, IFI30, PIAS1, IFNA7, MAP3K7, CAMK2G, FPR1, ELOB, TUBA1B, TRIM48, GH2, CXCL1, TIFA, LIF, FOXO1, ADAM17, ARIH1, TRIM62, CNTFR, AIP, VAMP7, RAP1B, DUSP7, MAPK3,
FBXW11, IRS1, TNFRSF8, PSMC1, KPNA5, PSMB7, CEBPD, PSMD13, IL22, FCER2, FLNA, MAVS, IL15RA, IL32, OSMR, UBA3, NUP107, CSH1, CENPX, PSMA2, PSMA1, IKBIP, SP100, LCP1, HRAS,
FOS, MX1, N4BP1, PIM1, IRF1, CDC42, TRIM68, GAB3, UBE2I, RELB, EIF2S3, IFNA2, MAP2K1, TNFSF11, FANCF, IL20, RSAD2, TNFRSF11A, S100A12, OAS1, TRIM25, SOCS6, PPP2R5A, LRRC14, FAAP24,
PSMA6, NFKB2, ICAM1, PTPN11, CCR1, IKBKB, BST2, RAG2, IL18R1, TRIM3, CRKL, SOS1, FLT3LG, PTPN14, HLA-DRB5, IL2RB, IL13, HSPA1L, IL3RA, IL12B, CSF2RB, TALDO1, IRF3, DUSP3, IRF4,
IFITM2, CNN2, MMP3, IL1A, FAAP20, MID1, TRIM35, IL2RA, PSMC3, SOCS5, PTPN1, GHR, IL27RA, PSMB3, KPNA7, CAPZA1, IL5, IL31RA, TNIP2, TARBP2, CASP8, TXLNA, ELOC, IL22RA1, TUBB3,
OPRD1, NDN, CAMK2B, MAPK8, IL11, PML, PIK3R1, IL4R, UBE2M, CUL5, ITGAX, PDCD4, FLT3, IFNA21, IL31, CCL20, TRAF2, RPS27A, SEH1L, IL10RB, MAP3K3, UBB, TRIM6, TRIM45, CD27,
SOD1, SERPINB2, TUBA1A, IL36G, MT2A, MAP2K4, TUBAL3, TUBB1, STX1A, BLNK, PPP2CB, LMNB1, GH1, JAK3, IFNA6, ITGB2, TNFRSF4, RIGI, HSP90AA1, MAPK9, CFL1, TEC, NUP58, HLA-DPA1, SHC1,
SRC, OAS2, PSMD12, TNFRSF1B, RANBP2, ATF1, PIN1, FLNB, GBP3, STAT5B, TRIM31, MCL1, LTBR, CD4, IFNA16, OSM, IL7R, NFKB1, PSMD14, POM121, GAB2, MMP2, IL2RG, CSF1R, BOLA2,
MAPT, EIF4E, IL10, LIFR, NLRC5, PSMB2, YBX1, NOS2, BCL2, IL20RB, CRK, TUBA4B, UBE2E1, FANCM, SQSTM1, HLA-DQA1, SAA1, HLA-G, LBP, HLA-F, STAT4, IFNB1, IL21R, BIRC3, PRKCD,
CTF1, PSMB1, TRAF3, TNFRSF14, NPM1, RORC, TNFRSF9, IP6K2, MYC, ZEB1, PELI2, IL7, ELK1, FOXO3, PSMB4, NUP133, KPNB1, MTAP, BRWD1, IRF5, BECN1, IFNA5, ADAR, MYD88, HLA-DRB4,
TNF, NKIRAS1, HSPA2, MEF2A, RAG1, CD70, BIRC5, IL17A, DUS2, EIF2S2, CXCL2, IFNA8, TNFSF12, SOCS1, YWHAZ, SDC1, IFIT2, NUP205, TNFSF8, CRLF1, JUNB, ALOX15, CUL1, RIPK2, UBC,
PTPRJ, TUBA4A, TNFRSF11B, S1PR1, NUP160, RELA, IFITM1, NDC1, ITGB1, IFIT5, TP53, SPHK1, BTRC, IFNL1, FANCC, FANCE, TRIM38, HLA-E, SOS2, IRF2, IL4, NUP35, DUSP4, HMOX1, AKT2,
PSME2, ALPK1, IL36B, PRKRA, HIF1A, RALA, ANXA2, HNRNPDL, NUP50, GSTO1, HSPA9, S100B, HLA-DRB3, PSMA5, NOD2, HMGB1, HLA-DRA, EGR1, IL1R2, PPP2CA, PSMD1, STAT3, PSMA4, CD86, PTPN4,
CNTF, MAPKAPK3, TRAF6, IFIT3, PELI3, KPNA4, TUBA3C, TNFRSF6B, MUC1, PIK3R2, IL3, IFNL3, UBE2N, CSF3, TGFB1, GBP5, TNFRSF18, IRS2, GRAP2, CD40, NFKBIB, SEM1, UBE2D2, DHX9, GBP7,
IL36A, IL11RA, VIM, TNFRSF1A, TUBB6, IL1RN, HFE, CCND1, SNCA, FSCN1, IL9, ABCE1, HLA-B, ISG15, TUBB8B, ATF2, CRLF2, PTPN6, VAMP2, STAT5A, TAB1, VRK3, PSMD8, SOCS3, TNFRSF13C,
PSMB6, IL24, PTPN12, FAAP100, FN1, CCR2, RAPGEF1, MAPK14, TWIST1, SYK, NLRX1, PSMC4, TNFRSF17, MAP3K8, HLA-DQA2, CSF3R, PLCG2, FGF2, TNFSF13, CXCL8, TNFRSF12A, IL17RB, NUP98, IRAK1, MAOA,
TNFRSF25, RORA, IFIT1, FASLG, GSTA2, NKIRAS2, OASL, CD40LG, TRIM8, PRLR, IFNAR2, STAT1, TRIM26, IL12RB2, LTA, IFI6, IL17RA, RPS6KA3, CAMK2D, EIF4A1, MX2, IL17RC, IRAK4, UBE2V1, ALOX5,
CENPS-CORT, PSMD7, PPIA, EIF4E3, NUP210, CXCL10, SMAD3, NCK1, TOLLIP, IFNGR2, NUP188, PAK2, TNFSF4, CCR5, IL6R, BCL2L11, IL5RA, TNFSF13B, TNFSF9, BCL2L1, PRL, RAE1, CBL, PSMB5, ITGAM,
IL15, NUP85, BIRC2, PLCG1, B2M, UBA7, H3C8, CCL5, IL33, CD44, JAK1, NUP42, PSMB8, INPP5D, CHUK, CIITA, HLA-DQB2, TBK1, IL1R1, HGF, NUP37, IRAK2, VAV1, TRIM10, TUBA3E,
LCK, TUBB4A, AGER, EDA, CANX, IL10RA, CDKN1B, TNFSF15, STAT6, PIK3CD, EIF4A3, IL17F, VCAM1, RNF7, IFI27, PTPN9, IFITM3, MAPK10, CCL3, CSK, CTSG, NRAS, CAMK2A, TRIM46, MAP3K14,
F13A1, IL18RAP, PTAFR, NUP54, HNRNPA2B1, GSDMD, TAB2, PTPN20, H3C15, NUP93, HSP90B1, NUP62, IL13RA1, IFNLR1, IL38, HERC5, PSMC2, LTB, SEC13, RHOU, IL18BP, BCL6, IL1RAPL1, ABL2, IRF7,
IL6, CD36, TRIM14, TNFSF14, MAPKAPK2, USP14, NOD1, SOD2, LCN2, IFNA14, STAT2, HLA-DPB1, IL25, HCK, IFNA4, PDE12, FCGR1A, STXBP2, POU2F1, PPP2R1B, BATF, P4HB, TPR, MEF2C, IL36RN,
TRIM22, YES1, TRIM34, KPNA1, XAF1, POM121C, IL23A, SNRPA1, GRB2, IL27, EIF4G1, MAP2K6, AAAS, NUP88, IL33R, TAB3, FANCA, SOCS2, GBP1, MAPK7, PSMC6, UBE2L6, IL26, MIF, IFNA17,
NUP155, CISH, OPRM1, HSPA8, CD80, IKBKG, NUP43, NUP153, DUSP6, NEDD4, ISG20, NFKBIA, IL2, EIF2S1, CLCF1, TRIM5, NANOG, PITPNA, TNFSF18, EIF2AK2, MMP9, PIK3CA, CCL22, HLA-DQB1, SKP1,
EIF4E2, PTK2B, TRIM17, KPNA2, TRIM21, IFNG, ARF1, TIMP1, APP, OAS3
